BROMINDIONE
Homo sapiens, Probes & Drugs

Targets (4):
- GAA (alpha glucosidase): biochemical pActivity 4.6
- KMT2A (lysine methyltransferase 2A): biochemical pActivity 4.55
- MEN1 (menin 1): biochemical pActivity 4.55
- NPC1 (NPC intracellular cholesterol transporter 1): biochemical pActivity 5.45
